# ephrin receptor signaling pathway (GO:0048013)

Organism: Danio rerio
Source: FishEnrichr library GO Biological Process 2018
Set type: genes annotated to a Gene Ontology biological process

Genes (15):
- efnb3b (ephrin B3b)
- efna1b (ephrin A1b)
- efnb2a (ephrin B2a)
- ephb2a (eph receptor B2a)
- efnb2b (ephrin B2b)
- efna3b (ephrin A3b)
- efna1a (ephrin A1a)
- efna2a (ephrin A2a)
- efna5a (ephrin A5a)
- rasa1a (RAS p21 protein activator (GTPase activating protein) 1a)
- efnb3a (ephrin B3a)
- efna5b (ephrin A5b)
- efnb1 (ephrin B1)
- ephb4a (eph receptor B4a)
- si:dkey-246i14
